Set: PMC3171706__F3
Species: Homo sapiens
Database: Harmonizome dataset PFOCR Pathway Figure Associations 2023
Description: G2/M transition and G2/M checkpoint induction (Pathway Figure Optical Character Recognition, )
Study: PMC3171706
Link: https://pfocr.wikipathways.org/figures/PMC3171706__F3.html
Set type: pathway

Genes (8):
- ATR (ATR checkpoint kinase)
- CDK1 (cyclin dependent kinase 1)
- PLK1 (polo like kinase 1)
- WEE1 (WEE1 G2 checkpoint kinase)
- BORA (BORA aurora kinase A activator)
- MDM2 (MDM2 proto-oncogene)
- MYT1 (myelin transcription factor 1)
- ATM (ATM serine/threonine kinase)
